# hsa-miR-181d

Organism: Homo sapiens
Source: miRecords validated targets

Validated targets (3):
- CDX2 (caudal type homeobox 2): PMID 19585654
- GATA6 (GATA binding protein 6): PMID 19585654
- NLK (nemo like kinase): PMID 19585654
